Organism: Homo sapiens
Source: CellMarker 2.0
Tissue: Stomach
Condition: normal

Marker genes (1):
- CD163 (CD163 molecule): experiment (PMID 31615816)

Cell type: M2 macrophage, Stomach
Cell Ontology: CL:0000890
Papers: Tumor Immune Microenvironment and Chemosensitivity Signature for Predicting Response to Chemotherapy in Gastric Cancer. Cancer immunology research 2019 (PMID 31615816)
